Organism: Candida albicans SC5314
Source: Gene Ontology annotations
Aspect: biological process
Evidence codes: IEA electronic annotation

Genes annotated directly (1):
- CAALFM_CR04150WA (S-adenosylmethionine-dependent methyltransferase): acts upstream of or within, IEA

Further genes annotated to more specific terms (3):
- CAALFM_C601130WA (uncharacterized protein)
- CAALFM_C700490CA (N-terminal protein methyltransferase)
- CAALFM_CR09310WA (protein-lysine N-methyltransferase)

GO term: protein methylation
The addition of a methyl group to a protein amino acid. A methyl group is derived from methane by the removal of a hydrogen atom.
Identifier: GO:0006479
Synonyms: protein amino acid methylation
Parent terms: is a protein alkylation; is a macromolecule methylation
Child terms with annotated genes: N-terminal protein amino acid methylation (1); C-terminal protein methylation (1); peptidyl-lysine methylation (1)
